Organism: Homo sapiens
Source: Harmonizome dataset HMDB Metabolites of Enzymes
Set type: metabolite
Association: protein-metabolite associations by manual literature curation
Measurement: association by literature curation

Genes (24):
CYP2C9, CYP3A4, CYP3A5, CYP3A7, GABRA1, GABRA2, GABRA3, GABRA4, GABRA5, GABRA6, GABRB1, GABRB2, GABRB3, GABRD, GABRE, GABRG1, GABRG2, GABRG3, GABRP, GABRQ, GABRR1, GABRR2, GABRR3, TSPO

Set: Alpha-hydroxyalprazolam
Link: http://www.hmdb.ca/metabolites/HMDB13943
